Transcription factor: HOXC4 (homeobox C4)
Species: Homo sapiens
Database: ChEA3, Enrichr query co-occurrence library
Content: the 300 genes that most often appear with the factor in gene lists submitted for enrichment analysis

Co-occurring genes (299):
HOXC6, HOXC5, HOXC8, HOXC9, HOXA5, HOXC10, HOXB3, HOXA10, HOXB6, HOXA3, MEIS2, HOXB5, DDR2, TINAGL1, PTP4A3, HOXB7, NR2F2, LRIG1, IRX3, NR2F1, OSER1, IGFBP5, HOXB2, HOXB4, PITX1,
HOXB8, AURKB, HHAT, NCOA3, MEIS1, HOXA7, GATA3, HOXD8, PXDN, HOXA4, HOXA9, CYP1B1, CDKN1A, HOOK2, HOXA2, FOS, FOXC1, WNT5A, MECOM, EBF1, TBX2, TGFBI, HOOK1, EGR1, CTDSP2,
TBX3, BHLHE40, TWIST1, ID3, PCDHB16, KIF26B, PITX2, PDGFRA, DLEC1, HOXB9, MRTFA, NFIA, MLF2, LEF1, DHRS3, COL1A1, COL5A1, HIC1, HEY1, FZD2, CELSR1, COL2A1, PCDHGA5, BCL11B, HOXD9,
FOXD1, ZFHX3, MSX1, SIX1, RUNX1T1, AHNAK, LOXL2, TBX15, SHOX2, IRX5, SERPINB8, WT1, COLEC12, PLPPR3, IGF2, ETS1, EBF2, TFAP2A, CCN1, FANCA, EBF3, CCND1, CADM1, IGFBP3, HLX,
OSR2, CACNA1A, PRDM1, DLX1, CXCL12, IGFBP4, HOXD10, NFIX, MSX2, SMIM29, COL1A2, ZIC1, JUN, ZBTB16, ONECUT2, HOXD4, LOXL1, PRRX1, ATF3, COL4A2, HMGA2, ZIC2, MGP, COL12A1, ZEB2,
MAFB, PPARG, PRSS23, GATD3, ESR1, SIM2, ID2, EDN1, BMP4, GDF15, FGFR1, PGF, ADAMTS1, EGFR, GATA4, CCN2, HOXC13, MAF, SGK1, CDKN2A, NPPC, VSIG2, CXCL10, GATA6, HOXD3,
HOXD11, CDH11, MRC2, THBS1, ALDH1A2, TNS3, DCN, BMP7, TGFBR3, DPYSL2, ZFP36L1, NFIB, PKN1, TBX4, SOX9, HOXC11, ALDH1A3, GATA2, ADAM12, SERPINE2, EN1, SORCS2, ADM, HTRA1, MYLK,
COL3A1, VIM, EYA4, HAND2, NCAM1, FST, FBN2, PDGFRB, REXO2, CYP26B1, FN1, LPAR1, TIMP3, BCL6, SNAI2, SLIT1, HOXA1, GADD45B, TNS1, ID1, SFRP2, TRAF3, CREB3L1, KLF4, TBX18,
PMEPA1, FLRT2, IGFBP2, PRDM8, STC2, EMX2, MME, BTG2, NIBAN1, FOXC2, TWIST2, PAX6, TXNIP, AUTS2, HSPB8, FOSB, PKNOX2, PHLDA1, PXMP2, IER3, COL5A2, CHD6, ZFHX4, BCL11A, C1QTNF1,
NRN1, SLC6A2, FHL2, NELL2, RGMA, CRABP2, TAGLN, SMOC1, AFF3, LMX1B, DDIT4, RHOB, IRS1, PRDM16, SLIT2, CAV1, ATOH8, SOX4, EGR2, DUSP5, GLI2, FGFR2, VCAN, NFATC1, GADD45G,
ANK1, HOXA6, LGALS3BP, FOXA1, NDRG1, LGALSL, EFNA2, LHX2, TNC, TSHZ3, CCL2, SOX11, FZD9, SOCS2, MYC, TSHZ2, FOXQ1, NPRL3, PTPRN2, SOCS3, RUNX1, FBN1, COL16A1, CADPS2, COL4A1,
RORA, ACTA2, CLIC3, ADGRG1, COL18A1, SMOC2, SULF2, ALX4, CEBPA, CDKN1C, PAX9, MEF2C, CXCR4, FLNC, THBD, KAZALD1, ERRFI1, MMP2, DUSP6, TNXB, TCF7L2, NR5A2, PBX1, FOXA2
